# GRHL1 (grainyhead like transcription factor 1)

Organism: Homo sapiens
Source: TFLink, small- and large-scale evidence

Targets (1387):
PROSER1, UROS, STX5, BRD2, HADHA, NFYA, CDS1, SAMM50, RACGAP1, PPP4R3A, ZSWIM7, FAXDC2, NELFCD, LCA5, CCDC86, ACAA1, INO80C, ANAPC15, IQCK, CCDC12, PFKM, OGFOD3, SLC30A7, PJA2, BCL2L13,
WDR13, BZW2, TTC31, MAP4K5, NKIRAS1, SETD1A, NCEH1, DERL2, EXOSC2, SUPT4H1, ZNF92, SZT2, TOMM40, ATP7B, MYO15B, ZBTB37, OSBPL8, SMC5, CENPF, SNRPF, PDE12, GOLT1B, RBBP5, STAP2, DPH2,
RPRD1B, PPP2R5E, UAP1, HADHB, NHLRC3, EBAG9, DHX8, ZNF408, RPS14, ATG4C, ZNF181, NLGN1, ATP13A1, AGBL5, COX6A1, CDKN2C, DCTPP1, SPC25, NELFE, IFNAR1, CCDC142, GULP1, STAT2, MMS22L, CLCN3,
VAC14, TRIM2, SETDB2, DENND4A, PDE4D, PCNA, RPP38, CRYBG3, PSMC2, SART3, ASB8, TUBD1, RNF181, SPATA17, PNN, ADAM9, GIN1, MYO5B, GATAD2B, SH2D5, POLDIP3, SPRED2, ZDHHC1, PRPF40A, PSMA5,
NUP42, NDUFB3, MRPS28, RAB30, INKA1, POLR3B, RFX1, SCYL3, ANKIB1, H3-3A, PRKRIP1, TMEM256-PLSCR3, OTUD5, ALCAM, IK, BANP, THADA, FIRRM, RAP1B, ARRDC3, PARK7, ZRANB2, NR1H2, PDE9A, VRK3,
TTC9C, TBC1D15, DCAKD, UQCC1, PYM1, ZBTB20, RBCK1, FAF2, YAE1, TUBB2B, ZNF770, LMNTD1, SNX11, SRSF5, FBXW11, COASY, VIRMA, MORN2, UBR4, NT5DC3, BBS12, POU2F1, FAM76B, PPIP5K2, WDR5B,
RWDD1, RECQL, DNAL1, SIN3A, BLOC1S2, AKT2, TSLIG1, MBP, RBBP8NL, HSPA1B, BCL3, ATF7-NPFF, GET1, STAT3, IYD, TM2D1, UFC1, MFN1, CYCS, ZNF266, RNF40, TMEM185B, SUV39H2, ZBTB6, UTRN,
DHX29, NECAP1, MRPL11, CSNK2B, SLC3A2, UBE2Z, NME2, CSNK1A1, ELP3, ZKSCAN5, DNAI7, RPL31, TMTC2, ALG8, PIK3C2A, IGSF9, TOP3A, RC3H2, RNF186, AGPS, RNFT2, JUP, CASD1, RPUSD3, MBD5,
ZBTB7C, PAAT, RAD52, HBS1L, TRMT1L, ZDHHC5, CBFB, KPNA4, PTPRG, IRGQ, TSLIG2, ANK3, OTUD6B, EGF, POU2F3, HSPBAP1, PAN2, SYVN1, NUDT9, HEMK1, SP8, FNBP4, MIDEAS, NFKBIB, MACROD1,
FUCA1, C9orf43, ZNF561, NFIA, MRPS10, MRPS18B, CAB39L, RBM48, BMS1, SKIC2, DAZAP2, UBA1, PYROXD2, SUPT7L, EIF2A, CLN3, EXOC4, EIF2B5, OSBP, NDUFA2, CCDC9, SCYL2, SLC17A5, HAX1, KNTC1,
TMEM62, PAK1IP1, C4orf46, FRMD6, PNISR, HSP90AA1, NFYC, PSMB1, RRS1, UBE4B, SP2, CYREN, PPM1B, SUPV3L1, ZSWIM5, UFSP1, KIFC3, DHX57, EFCAB7, EIPR1, JKAMP, PIGN, MCRIP2, PEX11A, WDR6,
ARHGAP32, DNAI4, ADGRF4, VPS52, CCNK, DNAJC19, DUS4L, DCP1A, ORMDL1, SEC61G, RPS27A, PRPF31, FAF1, DCUN1D4, MIS12, ANKRD17, RPL26, THUMPD1, FAM185A, HIKESHI, CCT6B, UBE4A, TXNL1, TMEM256, COQ8B,
PSMD7, PAK4, RNF216, SLC25A12, PSTK, SON, PCBP1, RAB11A, SFI1, ACOX1, IFT88, AAK1, CNBD2, SLC52A3, UBN2, USE1, ZBED11, VPS50, MED8, THAP8, MTAP, FUZ, HSPA8, CCNI, RNF39,
SIDT1, NCDN, UCHL5, NAGA, ZNF669, H2AC21, EPN3, UGP2, MGME1, IFTAP, XPNPEP1, COG3, RPLP1, ZCRB1, RPS26, PMS2, SDHB, PHB1, HSD17B4, MYCBP2, SPNS1, HUS1, CYC1, NPM1, EFHC1,
OXSR1, SEMA3C, ITPR1, OARD1, MDH1, PCNX3, FAM220A, MARK2, SEPTIN9, NEMF, TUFT1, TCTA, CEBPZ, PNO1, TPD52, SERF2, CLHC1, HEATR5B, ZNF512, PAWR, MRPL33, WBP4, SPDL1, KBTBD6, RBM3,
SPTLC3, MAGT1, RCCD1, IFT46, ZMYND8, HDLBP, EIF2B1, ATF7, PIP4K2B, GNL1, SCUBE2, ZNF44, RPS9, DCAF17, CCT8, ARL6, ABT1, SCAND1, WDSUB1, MRPL48, PLA2G4B, VPS28, HRCT1, MCM3, ISCU,
ALG10, TAB3, PPP3CA, KRT7, HNRNPA1, ODF2L, FARSB, TOMM7, SLC39A9, PLXNB2, ROCK2, TMEM39A, SH3BGRL2, ZCCHC7, AP1G1, EPS8, NUP58, RPS16, ULBP3, NDUFA3, CIB1, KAZALD1, NDUFS2, KMT2D, METTL17,
MED19, PTEN, ZBTB43, SEC61B, CALM1, MEST, DST, CLNS1A, PRR5L, CDCA3, TARS2, TTC5, ARID4B, ETFB, ZNF764, ZNRD2, CREB3L4, NAGK, MRPL19, PSMB5, RNF126, ZNF484, TNK2, HNRNPF, BLTP1,
PANK3, SMARCD2, BAZ1B, GGPS1, KLHL27, MRPL42, FOXP2, ARHGAP12, PTK2B, KCNC3, NOL12, BECN1, ZBED8, EXO1, NDUFB7, PTPN21, THAP7, SNX31, SRP19, ESRP2, HNRNPC, AKAP1, ERAL1, VDAC3, DAAM1,
HEXD, ZBTB17, HYCC1, BZW1, C1orf174, GTF2H3, PTPN4, SMIM31, TRMT11, PSMC4, MRPL13, GTF2A2, KIAA0319L, ZNF224, PPFIBP1, SCAF11, POLR3F, LPAR5, FAN1, NDUFS1, MASTL, RPL15, HPSE, APBB3, SLC25A45,
MIGA1, THG1L, RNF125, GNPDA2, TRIP4, RPTOR, CALM3, MED28, PRP4K, ALS2, POLR2H, RPL24, PPP4R3B, MRPL54, KAZN, RELCH, HDAC5, DLD, DYNLT4, SUCLG1, SENP1, SART1, PIP5K1B, TRMT112, KDM1B,
NEIL1, NRDC, RSRC2, ARRDC1, CNPY2, THAP1, INTS9, CFAP20, PACSIN3, SNAPC5, EIF1AD, ZWILCH, METTL23, RTN4, METTL26, ADCK5, MRPL27, GTF3C3, AURKAIP1, LTBR, MRPS22, TPMT, ZBED8L, MRPS18C, PPP1R15B,
STX19, RIDA, NGEF, PTPRA, MTERF1, MTF2, TBPL1, NOP2, UMAD1, NSMAF, SMIM30, MTBP, PPRC1, RPS18, RAD51AP2, CBLN3, ZNF721, BDH1, BRIX1, CCDC174, COA1, EWSR1, ZNF823, ANXA4, CDC45,
ABCC3, ZNF692, PSMB7, METTL2B, ARL6IP6, TSACC, ARIH1, PLA2G6, SYTL5, CERT1, PLCXD1, RNF43, VMP1, ACBD6, EXOG, PPP1CB, CDC42SE1, TJP2, ELF1, TMEM91, SIRT2, FBRS, PTBP1, SEC11C, TSN,
WDR83OS, MLF2, TSSC4, GPANK1, CHMP7, NUCLEOLIN, OCIAD1, SLC35A4, ZNHIT2, FCHO2, PARD3, C12orf76, PTCD2, SLC25A38, HELQ, TMT1A, BATF, TTC27, SNX5, ING4, DGKA, NUP43, PSMD5, RBM27, AREL1,
CNNM4, TAF1A, STARD10, CFAP57, ZNF629, NDUFA6, DNAJC2, G3BP2, STPG1, GRAMD1C, PSAT1, SFTA2, KLHL26, SWT1, POLR2K, SUPT5H, A2ML1, PEX13, POP1, NEK10, SRC, ACSM3, ERBB3, AJUBA, EEA1,
ANKRD6, DDR1, CYP11A1, HYCC2, RNF224, PCBP2, METTL8, SF3B4, TMEM186, GLI1, RPS15A, TAOK1, MATCAP2, ISG20L2, PSMD14, SMIM13, TMEM265, PPARD, UBE2D3, TSLIG3A, FBXL5, EEF2K, ASH1L, ZGRF1, SHPRH,
RECQL5, IL23A, C6orf141, HSDL2, MCCC1, FAM222B, INTS4, ANP32E, SCOC, ZBED5, MCTP2, COQ8A, APLF, HNRNPUL2-BSCL2, RPL37A, PPP2CA, ALKBH1, NOSIP, FRMD4B, NR2C1, SLC1A5, RSBN1L, ZNF799, ZMPSTE24, OBI1,
DARS2, DIS3, ULK4, CHMP4C, ELOVL5, RCAN1, LYRM2, MCFD2, PRKCE, MEMO1, MPV17, STIM2, DAB2IP, AFG2A, WDPCP, COMT, ATAT1, SLC25A3, PKM, TPCN1, MDM2, ABCB8, RAET1L, ARL14EP, NIPAL1,
MPIG6B, PIBF1, RAB5B, MYBPC1, TMCC1, NLGN2, MRPL9, SFT2D3, SNUPN, PMM1, MRPS16, PRDM1, MSL2, PMS1, HSPA5, MACF1, ZNF557, SETDB1, GPSM3, HNRNPH1, WDR75, MAIP1, TADA1, GJB3, NUDT6,
TAFA2, GPRC5C, TLL2, PSMD9, WDR7, LRRC57, EIF3J, ESCO1, BUB3, ZNF576, FBXO38, ITSN1, SELENOI, KDM8, CCDC90B, SLC25A36, TBK1, IQCH, CDIN1, TIMMDC1, CALM2, ENDOV, AKAP9, RNGTT, VPS41,
TYSND1, PLEKHB2, PSMG4, REXO2, NXN, ZDHHC6, SEC14L5, SPC24, GGCT, CTR9, PAFAH2, ZBTB35, RIOK1, TFPT, TMEM101, PEX1, CTNNBIP1, WDR20, CCNH, EME1, FOXN3, MYL6, FBXL19, PPP2R3C, TECR,
BMF, NAA15, NIP7, MAPDA, KIF18B, GOT1, TBL1XR1, PGGT1B, PTPN14, SRI, SPATA2, CLNK, CDK5RAP2, BCAR3, ESR2, SLC12A9, PRDX5, LPP, DZANK1, GORAB, GDPGP1, TASOR2, RPL11, CADM1, AIMP2,
PIK3C3, CASTOR3P, ZNF81, FDXR, PEX26, SLC2A11, VPS39, PMPCB, E2F2, SLF1, PIM1, TRA2A, RALBP1, ESF1, RFX3, NUP107, ATP6V1D, PACSIN2, GPATCH11, NAA38, PDE4C, SAE1, SPTLC2, HDAC8, XRCC5,
TOR1AIP1, DEPDC4, PPHLN1, BCL6, ACSL1, IGSF23, SLC9A1, DNAAF10, TTC17, SLIRP, COX20, USP30, CENPL, MTREX, TMEM38A, KRIT1, PRKCSH, TMEM94, ALG5, YPEL5, UXT, LAMTOR3, TPRKB, SYT8, USP37,
KCNV1, MPV17L2, CCDC192, ZNF473, SMIM7, IFT70A, SPRTN, ITGB8, USP15, RBBP4, H2BC4, CHCHD5, SEC23B, POLE3, LURAP1L, SDCBP2, NEK9, LRPPRC, SERP1, PIGG, LIMA1, CHD2, KARS1, MRPL32, CACTIN,
URB1, PISD, ZNF830, CDCA8, RPS20, WDR62, WDR83, UPP1, CEP44, SYS1, MRPS33, IPO13, SAMTOR, NUDCD1, OSCAR, ACAD10, KRT19, GANC, NBPF1, RAD9B, C1orf74, RALY, MYG1, ASB3, ABHD17C,
BANF1, PAXBP1, AURKB, SLC5A6, S100A10, PMM2, CLASP1, MAP3K11, CREBZF, RNF121, ANKMY1, ANKRD26, SERBP1, NDUFAF7, HMGB2, NUDT21, PHF14, STX3, SRRM1, PPP1R3D, TMX2, MARCHF7, SLC35A3, NIPA1, EHBP1,
DRG2, COL4A2, IPO8, FZD1, DUSP19, ATP10B, MAD2L1, BAZ2B, FMN1, BBC3, BLZF1, DPM1, NT5C3A, AK7, ABHD13, CEBPZOS, NEK2, ZNF700, NLN, SEMA4B, ZNF518A, KRT80, NEDD4L, MRS2, ANAPC7,
ZHX2, WDR3, INTS2, HMGN2, PSMC3IP, ZSWIM1, THOC2, WDR93, RSU1, KRT8, ECT2, ARHGEF37, CGN, G3BP1, SETD4, PRKCI, LMO4, ODAD4, EXOSC8, COXFA4, TMEM259, RPL27A, CFLAR, TMEM87A, ZZZ3,
RANGAP1, AEBP2, LCMT2, WWTR1, GFM1, SAMHD1, KMT2A, RBBP8, CENPM, ATL1, SUCO, SPTY2D1, CFDP1, PELI3, YME1L1, SH2D3A, USB1, TAF13, TBC1D22A, C1orf21, PIPOX, IQANK1, TMEM140, PTCH1, ALG11,
COX16, RPL7L1, RNASEK-C17orf49, COQ10B, DNAJB1, MSANTD4, RPS5, WBP2, ESS2, CHMP3, AMER1, NOL11, TRIP12, MXD3, BCCIP, CFAP119, APC, APBA3, EBNA1BP2, CDK19, CISD3, ARID2, DMAC2, ATRAID, MOK,
MYO10, APOL2, FEM1A, SACM1L, EID2, SHROOM3, OVOL2, HACD1, RGS5, TMA7, ZNF160, CYSRT1, NDUFC1, C6orf52, C6orf62, IRAK4, POLG2, ZNF138, ANO6, CTSB, PROKR1, PPIG, MCOLN1, HAPSTR1, LRRC49,
TMC1, CELSR3, ASCC1, MMADHC, PMEL, CNOT2, PNPT1, RIMOC1, PPP1R10, CENPW, TYW3, OGFOD1, SRP54, GOSR1, NDC1, PTGES3, RPS19BP1, GPR19, PLEKHG3, TCF7L2, PKP2, SOCS5, TMED10, TOR1A, RAD54L,
CCDC51, PUS7L, RPL22, EIF4ENIF1, SEPTIN2, ENY2, NUF2, GPATCH3, PRORP, RAD1, PSMA2, SLC35B1, LYRM1, CEP170B, ZC3H3, ERLEC1, ACLY, UBAC2, ADGRF3, NDUFAF5, BRAP, RPS10, CDC50A, WDR74, ATP5MC3,
RNASEK, NME1, ISL2, DAG1, RABL3, SRSF10, PPIL2, BRAF, PPP2R5C, CAGE1, UNK, GDF9, TRAK1, SNRPB2, ITGB3BP, LARS1, TM2D2, GART, PHF12, DUT, AASDH, MCC, SLC30A9, ABHD5, EID2B,
ZNF33A, PSME3, SETD3, RAB25, OGT, SUGT1, ARHGAP1, NEURL4, FCF1, POP5, CNOT9, NMT1, RPL9, DEDD2, VPS29, FICD, FOSL2, COMMD3, MRPL53, RPL34, CD2BP2, PIWIL2, PCF11, GPATCH2, ARCN1,
YWHAB, ATF2, NUB1, RHOA, UFD1, METTL18, HACD2, ZNF627, TMEM33, TRAF4, WDR11, ZNF384, CCT3, TMEM167B, TERF2, CCT6A, VTI1A, MOCS3, PLPP3, FBXL12, SRRM2, OAZ3, MAN2A1, ODAD3, ATF3,
PSPH, FRRS1, PACRGL, TMA16, POLK, SYT12, UQCC4, ERVW-1, H3C1, CAPZB, DDX39A, POP7, ATP6V0D1, ZBTB41, L3MBTL2, ZNF226, RPS3A, ARMH3, PAICS, DHRS7B, SRRM5, DET1, EHF, MYO1A, SMCR8,
ALDH7A1, KDM5C, CMSS1, COPB2, ITGB5, SAP30BP, RPA3, ZNF446, FAM32A, SMARCC2, DRC10, NME7, PEF1, LIG4, CEP128, USP48, ATP5F1A, TENT2, MAP3K7, DHX30, ERP27, SFR1, BTBD19, MUC13, CS,
NCOR2, FBXO36, MTO1, TSFM, PCM1, POU6F1, NAALADL2, PTRH2, USO1, FAM53C, HSPA1A, UQCRQ, TTI1, MRPS27, ISY1, RNF10, ELOF1, HNMT, EIF2B2, RAD21, CYB5D1, PDHB, ZSCAN5A, AIRIM, CCDC159,
TBP, TRAPPC8, RAB11B, RPF2, SYS1-DBNDD2, NCOA2, RO60, TFB1M, IL5, AIFM1, MON1B, EXTL2, ATAD5, ZNF689, KLHL42, DYRK4, ZNF655, MCCC2, SLC7A6, GOLGA5, CDK5RAP3, LARP7, SEC24C, TGIF1, SENP2,
MYL6B, QARS1, RPL13A, GTF3C1, L3HYPDH, POC5, COIL, BLCAP, PA2G4, ZCCHC2, SQSTM1, ORC4, SLC4A1AP, TLCD1, ETFDH, CFAP206, UBALD2, METTL25B, KIAA0825, CRYZ, RHBDD3, COG8, TULP3, CCDC146, AP3S2,
EIF2S1, SPRING, SEC16B, TARS1, TTC14, HNRNPUL2, ZNF319, HINFP, SP4, B3GALNT2, KMT5A, ENSA, TNFSF9, STK11IP, RPS6KB1, ARIH2, ERH, YWHAZ, SNRPD3, ANKMY2, PRR3, C1orf226, EIF2D, GHDC, DISC1,
H2AZ1, TOMM5, CEP85, ACTR3, SLC25A53, ZNF526, WSB2, STK40, SNRPE, LRRC23, THRB, TACC2, ID1, SULT6B1, ALG2, CDS2, HMBOX1, GEMIN6, EEF1B2, FAM47E, PCLAF, TBL3, IMMT, WARS2, CETN3,
CNOT8, SF1, LINC03040, LIAS, EXOC8, SLC16A13, HERC3, RPL29, UPF2, SCRN3, ETFRF1, IP6K2
